Organism: Gallus gallus
Source: Gene Ontology annotations
Aspect: biological process
Evidence codes: IEA electronic annotation

Genes annotated directly (1):
- TBX5 (T-box 5): involved in, IEA

GO term: atrioventricular node cell fate commitment
The commitment of cells to atrioventricular (AV) node cell fates and their capacity to differentiate into AV node cells.
Identifier: GO:0060929
Synonyms: AV node cell fate commitment
Parent terms: is a cardiac pacemaker cell fate commitment; part of atrioventricular node cell differentiation
